MHC class I protein complex (GO:0042612)
Homo sapiens, miEAA, GO Annotations indirect mature

microRNAs (195):
hsa-miR-4728-5p hsa-miR-3973 hsa-miR-1306-5p hsa-miR-762 hsa-miR-4534 hsa-miR-6756-5p hsa-miR-4723-3p hsa-miR-6792-5p hsa-miR-4511 hsa-miR-6796-5p hsa-miR-4498 hsa-miR-1301-3p hsa-miR-4697-3p hsa-miR-6126 hsa-miR-200c-3p hsa-miR-2392 hsa-miR-30e-3p hsa-miR-4756-3p hsa-miR-6129 hsa-miR-2113 hsa-miR-4493 hsa-miR-6878-3p hsa-miR-3175 hsa-miR-10a-5p hsa-miR-6785-5p
hsa-miR-4802-3p hsa-miR-222-5p hsa-miR-615-3p hsa-miR-122-5p hsa-miR-200b-3p hsa-miR-143-5p hsa-miR-593-3p hsa-miR-2110 hsa-miR-4789-5p hsa-miR-4447 hsa-miR-3191-3p hsa-miR-4492 hsa-miR-378a-5p hsa-miR-186-5p hsa-miR-3620-3p hsa-miR-96-3p hsa-miR-6821-3p hsa-miR-1193 hsa-miR-383-3p hsa-miR-605-3p hsa-miR-548ah-5p hsa-miR-9-5p hsa-miR-139-3p hsa-miR-6857-5p hsa-miR-4660
hsa-miR-542-5p hsa-miR-3191-5p hsa-miR-148b-3p hsa-miR-101-3p hsa-miR-3129-5p hsa-miR-1249-5p hsa-miR-6824-3p hsa-miR-199b-3p hsa-miR-106a-5p hsa-miR-17-5p hsa-miR-4796-3p hsa-miR-6127 hsa-miR-6889-5p hsa-miR-6883-5p hsa-miR-1587 hsa-miR-3672 hsa-miR-5001-5p hsa-miR-4804-3p hsa-miR-626 hsa-miR-548ax hsa-miR-6810-5p hsa-miR-199a-3p hsa-miR-6864-3p hsa-miR-6854-5p hsa-miR-6769b-3p
hsa-miR-767-5p hsa-miR-142-5p hsa-miR-4524a-3p hsa-miR-4430 hsa-miR-3652 hsa-miR-455-3p hsa-miR-379-3p hsa-miR-520h hsa-miR-4731-3p hsa-miR-340-5p hsa-miR-3135b hsa-miR-526b-3p hsa-miR-149-3p hsa-miR-4652-5p hsa-miR-4302 hsa-miR-6770-5p hsa-miR-20a-5p hsa-miR-3620-5p hsa-miR-6133 hsa-miR-6876-3p hsa-miR-484 hsa-miR-6818-3p hsa-miR-6766-5p hsa-miR-582-5p hsa-miR-5694
hsa-miR-93-5p hsa-miR-491-5p hsa-miR-541-3p hsa-miR-6128 hsa-miR-6777-5p hsa-miR-4510 hsa-miR-5010-3p hsa-miR-1299 hsa-miR-3144-5p hsa-miR-7156-3p hsa-miR-501-3p hsa-miR-6079 hsa-miR-4537 hsa-miR-339-5p hsa-miR-30d-3p hsa-miR-6829-5p hsa-miR-10b-3p hsa-miR-152-3p hsa-miR-491-3p hsa-miR-568 hsa-miR-6879-3p hsa-miR-6822-5p hsa-miR-6764-3p hsa-miR-5584-5p hsa-miR-3609
hsa-miR-6800-3p hsa-miR-654-5p hsa-miR-5582-5p hsa-miR-106b-5p hsa-miR-1976 hsa-miR-423-3p hsa-miR-16-2-3p hsa-miR-5590-3p hsa-miR-520g-3p hsa-miR-518c-5p hsa-miR-4801 hsa-miR-6773-3p hsa-miR-8082 hsa-miR-6845-3p hsa-miR-6768-5p hsa-miR-6733-3p hsa-miR-92a-3p hsa-miR-875-3p hsa-miR-4670-3p hsa-miR-195-3p hsa-miR-30a-3p hsa-miR-640 hsa-miR-450a-2-3p hsa-miR-6843-3p hsa-miR-380-3p
hsa-miR-411-3p hsa-miR-20b-5p hsa-miR-888-5p hsa-miR-502-3p hsa-miR-4495 hsa-miR-4472 hsa-miR-6895-3p hsa-miR-6825-5p hsa-miR-6817-3p hsa-miR-500b-3p hsa-miR-5047 hsa-miR-124-3p hsa-miR-148a-3p hsa-miR-218-5p hsa-miR-326 hsa-miR-3133 hsa-miR-8089 hsa-miR-8060 hsa-miR-6790-3p hsa-miR-296-3p hsa-miR-200a-3p hsa-miR-936 hsa-miR-6750-5p hsa-miR-4263 hsa-miR-504-3p
hsa-miR-3183 hsa-miR-595 hsa-miR-6848-3p hsa-miR-519d-3p hsa-miR-4675 hsa-miR-509-3p hsa-miR-6742-5p hsa-miR-6797-5p hsa-miR-330-5p hsa-miR-9500 hsa-miR-183-5p hsa-miR-10b-5p hsa-miR-95-5p hsa-miR-4656 hsa-miR-495-5p hsa-miR-6130 hsa-let-7e-5p hsa-miR-3151-5p hsa-miR-4741 hsa-miR-548ao-5p
